Gene list: {myocardial infarction, susceptibility to}
Species: Homo sapiens
Database: Harmonizome dataset OMIM Gene-Disease Associations
Set type: phenotype
Association: gene-phenotype associations by literature evidence for phenotype-causing gene mutations
Measurement: association by literature curation

Genes (11):
ITGB3, TNFSF4, LGALS2, GCLM, ACE, LTA, ESR1, GCLC, MIAT, LRP8, OLR1
